Organism: Homo sapiens
Source: ChEA3 tissue library, other lower GI
Content: genes co-expressed with the factor in samples of this tissue

Co-expressed genes (300):
VENTX, TMPRSS11BNL, MMP13, RP11-67P15.1, BCRP7, PUDPP2, GNB5, EEF1DP1, SAA3P, RBMX2P2, CYCSP45, AC002984.2, RPRML, RPS3AP30, AANAT, MAJIN, GRK1, RP11-552E4.3, SPTLC1P5, LILRA4, GOLGA6D, RPL12P16, XXBAC-BPG32J3.22, PABIR3, RP11-159H3.1,
PBOV1, RP11-421N8.1, AMER3, RP3-449O17.1, MRPS18AP1, RP11-700P18.2, FTLP14, NBPF13P, RP5-877J2.1, RP11-173G21.1, RP11-345J4.3, SCGB3A1, IGDCC3, BPI, AARD, SLC38A12, CTD-2021A8.2, TEX14, AQP5, FAM27E3, GRM6, RP11-452D2.2, SPDYE7P, POU4F2, ZNF716,
BMS1P9, RP11-113D6.10, SCN11A, CTD-2384B9.1, RP11-347C12.3, DDX12P, RSPH10B, MTHFD2P1, RP11-624J6.2, C19orf81, EMC3-AS1, RP11-15G8.1, GGTLC2, FANCD2OS, CCNP, ALG1L13P, TRIM7, RP11-62H7.2, MTCYBP16, B3GALT1, TGM3, LAIR1, ABCB5, GTF2IP12, RP11-599B13.9,
SUN3, RPL31P11, SMG1P7, FUT8, NR1I3, MIP, CD33, CHMP1B2P, RP11-542C16.2, CR1L, H2BC15, RP11-12A20.7, RP11-365F18.3, RP11-114H24.4, CEACAM8, BCDIN3D, CROCCP2, CAPN12, GAPDHP72, DUXAP7, PRSS29P, CTC-518B2.8, RP11-471G13.2, RP11-350D23.4, CYCSP5,
CTD-2313J17.3, MRPS15P1, AP000687.1, AKAP17BP, PYDC1, EIF1P7, SNRPGP2, ACTL7B, AC009487.6, ACADL, GPR158, KRT86, RP5-837O21.2, RP11-346J10.3, RP11-291L22.9, NAT16, HSD17B3, ZNF80, MPRIPP1, CDKAL1, RP11-33B1.1, CROCCP1, CATSPER2P1, GOLGA6A, PCDHA9,
EIF4A2P3, RP11-458F8.3, RP11-347H15.5, DISP2, ATP6V0D2, IQCN, PIGL, RPL7AP60, DHX9P1, ICAM2, FAM110D, AGAP7P, RPL5P17, AC243687.1, BMP2KL, CSF2RA, NBEAP1, LEMD1, DRAXIN, DLX3, QPCTL, BICDL1, SEMA6B, RP11-567O18.1, ROBO4,
CCNG1P1, ANKRD20A8P, ANGPT4, RP11-122G18.7, FRG1FP, SDR42E2, RCC2P6, CTD-2545M3.6, MCPH1, RNF113B, VN1R2, B3GNT6, GNAQP1, RP11-113C12.4, TCP10L, RP5-994D16.11, YTHDF2P1, BMS1P11, AC112497.1, RP11-1134I14.2, ZYG11A, XXBAC-BPG111L9.8, NANOS1, LPO, RP11-188C12.2,
AC002985.3, MTND2P16, RPL12P35, TNFRSF8, C8orf44, UBE2Q2P1, CCL22, SEC14L4, NANOGNB, RP11-177B4.1, NEUROD2, INCA1, UNC93B6, CCDC188, EPO, ZNF273, PMAIP1, LHFPL4, RP11-613M10.9, ADRB2, SPATA2, PTGDR2, PIGB, AGAP6, TMEM216,
FCN3, TTYH1, CTD-3092A11.3, AC005262.4, CCDC54, NPIPB5, MTND1P9, FBXL8, EIF1AY, RP11-81A22.5, FAM86HP, STX1B, RASGEF1B, PHLPP2, SDAD1P1, RPL7AP31, FGF22, SLC6A16, HOXC11, ANKRD30BP2, SH2D5, ADAMTS6, MTND4LP5, VPS26AP1, RP11-14I17.1,
CTC-454I21.3, LL0XNC01-221F2.2, TNFRSF10A, CTC1, SLC22A4, KB-1980E6.2, XIRP2, ACTRT3, KCNE1, CNPY1, LIN28A, DDX10P1, GATAD1, ADAM29, MGAT4EP, WRAP53, TDRKH, F8A2, CD8A, POU2F3, AP3B2, RP11-360D2.2, RBMY2AP, ABCC10, PPP1R13B,
RP11-245G13.1, FCAR, RP11-775A1.2, FOSL1P1, OR8A2P, CNTNAP3, CTD-2086L14.1, H3C15, H3C14, MTCO3P12, TERT, GOLGA8O, NIFKP4, FBXW4, STX17, FBXO27, BCRP2, FAM187A, ZNF821, RP11-429P3.2, ZNF66, LRRC37A7P, OR13Z2P, RP11-159D12.5, RP11-385J1.3,
GTF2IP20, FBXO48, ZBTB3, ACRBP, ZGLP1, TRAV28, MBLAC1, C5AR2, OR7H2P, IGFLR1, NUCLEOLINP1, MAP1LC3C, CHST4, KRT8P15, KRT18P34, CABYR, PLEKHM3, MROH8, RP11-709A23.2, RP11-345J4.5, RP4-569D19.5, ZNF277, GPR37L1, OVOL2, MEFV

Transcription factor: ASCL5 (achaete-scute family bHLH transcription factor 5)
